Organism: Homo sapiens
Source: DisGeNET, all sources
Class: Neoplastic Process

Score below 0.1, mostly text-mined (71):
KRAS CTNNB1 BRAF CD44 ZEB1 TP53 CDX2 ITGB1 EPCAM MET MRC1 PIK3CA S100A4 SNAI1 TWIST1 VIM LGR5 MIR200B MIR200C AKT1 ANXA6 APAF1 APC CD68 CDKN2A
CEACAM5 CEACAM3 CEACAM7 COL4A1 COL13A1 DAPK1 VEGFD MSH6 TNC IL17A L1CAM MGMT MLH1 MME MTHFR MUC1 NME1 SERPINE1 PDC PMS2 PODXL POLE MAPK3 PSG2 PTK2
RAF1 SLC18A1 SNAI2 SQLE SREBF1 STAT3 TGFB1 CXCR4 SLC16A7 ZHX2 CD274 FOXP3 CMAS PPP1R2C ACSS1 HTRA3 TWIST2 MACC1 MIR21 MIR210 MIR320A

Disease: Tumour budding
UMLS: C4049272
